# chemical compound excretion: decreased (malic acid)

Organism: Saccharomyces cerevisiae S288C
Source: Saccharomyces Genome Database phenotype annotations

Genes whose perturbation gives this phenotype (8):
- PPA2 (inorganic diphosphatase PPA2): null, classical genetics PMID:34584120
- GEP5 (Gep5p): null, classical genetics PMID:34584120
- IMP1 (endopeptidase catalytic subunit IMP1): null, classical genetics PMID:34584120
- CYC1 (cytochrome c isoform 1): null, classical genetics PMID:34584120
- COX7 (cytochrome c oxidase subunit VII): null, classical genetics PMID:34584120
- MEF1 (Mef1p): null, classical genetics PMID:34584120
- CYC2 (oxidoreductase): null, classical genetics PMID:34584120
- SDH2 (succinate dehydrogenase iron-sulfur protein subunit SDH2): null, classical genetics PMID:34584120

Parent terms: is a chemical compound excretion: decreased
